Organism: Homo sapiens
Source: Harmonizome dataset DGIdb Drug Targets 2026
Set type: drug
Association: protein-drug associations by data aggregation and curation
Measurement: association by data aggregation

Genes (10):
PHEX, GDF15, CYP24A1, TG, PLAU, MYC, VDR, IL2, GMNN, AR

Gene set: CALCITRIOL
A hydroxycalciol that is calcidiol in which the pro-S hydrogen of calcidiol is replaced by a hydroxy group. It is the active form of vitamin D3, produced fom calciol via hydoxylation in the liver to form calcidiol, which is subsequently oxidised in the kidney to give calcitriol. (Chemical Entities of Biological Interest Ontology, CHEBI_17823)
Link: https://dgidb.org/results?searchType=drug&searchTerms=CALCITRIOL
